Organism: Homo sapiens
Source: Harmonizome dataset Reactome Pathways 2014
Set type: pathway

Genes (89):
PAPSS2, SULT1A2, GCLC, MGST1, SLC26A2, HPGDS, GSTA4, ACSM2B, ACSM5, GGT5, GSTO2, SULT2B1, MAT2B, TPMT, BPNT1, GSTA1, AHCY, UGT2B4, NAT2, ACSM4, GSTM4, GLYAT, GGT1, CYP1A2, UGT2B7,
NNMT, SULT1A1, SLC35B3, GSTM1, GGT3P, UGT2A1, GSTM5, SLC26A1, UGT1A7, MTR, SULT1B1, SULT1A3, SULT1C4, GSTM2, OPLAH, ACSM1, UGT1A4, MGST2, UGT2B17, SULT1E1, UGT2B11, UGT1A9, GSTT2, UGT2B15, MGST3,
UGT1A8, GGT6, GSS, MTRR, GSTP1, SULT2A1, GGT7, GSTM3, GSTT2B, GSTZ1, GSTA3, SULT4A1, UGT1A3, MAT2A, GCLM, UGT1A5, NAT1, GGT2P, GSTT1, UGT2B28, GLYATL2, UGT1A1, PAPSS1, SULT1C2, MAT1A,
GSTA5, UGT2B10, GSTA2, ACSM2A, CNDP2, UGT1A6, COMT, UGP2, UGDH, GLYATL1, GSTO1, GGCT, SLC35D1, SLC35B2

Gene list: Defective UGT1A1 causes hyperbilirubinemia
